Curated Gene Ontology annotations of one organism
Evidence codes: EXP inferred from experiment

extracellular region (cellular component, GO:0005576)
- O46167 (U1-agatoxin-Ta1b): located in, EXP PMID:9589602
- O46168 (U1-agatoxin-Ta1c): located in, EXP PMID:9589602
- O46166 (U1-agatoxin-Ta1a): located in, EXP PMID:9589602

Organism: Eratigena agrestis
